GO term: lithium ion transport
Species: Mus musculus
Database: Gene Ontology annotations
Description: The directed movement of lithium ion into, out of or within a cell, or between cells, by means of some agent such as a transporter or pore.
Identifier: GO:0010351
Synonyms: lithium transport
Parent terms: is a metal ion transport
Aspect: biological process
Evidence codes: IEA electronic annotation; ISO sequence orthology

Genes annotated directly (1):
- Slc9b2 (solute carrier family 9, subfamily B (NHA2, cation proton antiporter 2), member 2): involved in, IEA; ISO
